PANC0203
Homo sapiens, Harmonizome dataset CCLE Cell Line Gene CNV Profiles

Set type: cell line
Association: gene-cell line associations by copy number variation of gene across cell lines
Measurement: copy number variation by microarray

High copy number (808):
DUSP18, ZNF772, ZNF547, TIMP3, ZNF543, ZNF548, ZNF805, ZNF416, ZNF419, SYN3, ZNF550, USP29, HMOX1, MTFP1, ZNF773, TBC1D10A, CASTOR1, MCM5, TRAPPC2B, SEC14L3, SEC14L2, SEC14L6, SEC14L4, SDC4P, RASD2,
ZIM3, PES1, DUXA, ZIK1, OSM, ZNF17, GAL3ST1, ZNF460, HORMAD2, TCN2, C5orf52, KIAA1656, AURKC, LIF, ZNF304, VN1R1, RNF215, ZNF264, CCDC157, MB, ZNF749, SLC35E4, GRK3, TAB1, LOC100506472,
MGAT3, SYNGR1, OSBP2, COL6A4P2, APOL5, SF3A1, FAM226A, FAM226B, MIR526A2, MIR516B2, GNA14, POM121L10P, BCRP3, APOL3, APOL6, TUB, RIC3, NLRP10, EIF3F, LMO1, OR10A6, OR10A3, SRRD, HPS4, TPST2,
TFIP11, ASPHD2, RFPL3, RFPL3S, RTCB, LOC339666, BPIFC, FBXO7, MRGPRE, MRGPRG, MRGPRG-AS1, RBFOX2, OSBPL5, ZNF549, EYA2, OR5P3, OR5E1P, LOC283299, MIR650, SLC35A4, APBB3, EIF4EBP3, SRA1, FOXRED2, EIF3D,
TXN2, ADAM3A, OR10A4, ARFIP2, OR2AG1, OR2D2, TIMM10B, RRP8, DNHD1, OR6A2, OR10A2, ILK, TAF10, SMPD1, APBB1, OR2AG2, MRPL17, RBMXL2, ZNF214, NLRP14, DCHS1, TPP1, GVINP1, HPX, OR10A5,
SEZ6L, CYTH4, APOL4, LYVE1, MTRNR2L8, MIR4485, RNF141, AMPD3, CTR9, ZBED5, EIF4G2, SNORD97, ZBED5-AS1, ZNF254, IFT27, CSF2RB, NCF4, PVALB, SYT9, OLFML1, PTPN5, SNORA3B, RPL27A, SNORA3A, TRIM66,
TMEM9B, AKIP1, NRIP3, C11orf16, ASCL3, CYB5R2, OVCH2, XBP1, NAV2-AS5, NAV2-AS4, MIR4486, MRGPRX2, ZDHHC13, CSRP3, E2F8, KCNC1, SERGEF, OR52I2, OR52I1, MYOD1, TRIM68, OR51G1, OR51G2, OR51F2, OR52R1,
OR51F1, OR51S1, OR51T1, OR52K1, OR52K2, OR51A7, OR52M1, NCR3LG1, ABCC8, KCNJ11, UBQLNL, OR52H1, UBQLN3, OR52B6, C11orf58, OR7E14P, PIK3C2A, RPS13, USH1C, OR56B1, OR52N4, OR52D1, TRIM34, TRIM5, TRIM22,
OR52A1, OR52A5, ANKHD1-EIF4EBP3, ANKHD1, SLC4A9, OR52E2, OR51B2, OR51B6, OR51M1, OR51B4, OR51Q1, OR51I1, HBBP1, HBD, HBB, OR51V1, HBE1, CNGA4, OR52W1, FHIP1B, C11orf42, OR52B2, ZNF215, CAVIN3, IRAG1-AS1,
OR2D3, TRIM3, IRAG1, OR51L1, MMP26, OR52J3, PLEKHA7, OR56B4, MIR4764, CSNK2A3, ZNF530, ZNF134, ZNF154, ZNF586, ZNF671, ZNF551, ZNF776, HPS5, TMEM86A, LOC494141, MRGPRX4, SAA2-SAA4, SAA4, SAA2, LDHC,
SAA1, UEVLD, SAA3P, SPTY2D1, MISFA, MRGPRX3, TSG101, LDHAL6A, LDHA, GTF2H1, CCDC117, DRICH1, HSCB, LL22NC01-81G9.3, CIMIP4, TST, MPST, KCTD17, DENND2B, ZNF211, ZSCAN4, PPFIBP2, SNORA23, IPO7, ADM,
TPH1, ISX, SCUBE2, KRT8P41, MIR5691, STK33, CYSTM1, PFDN1, DBX1, LOC100126784, MIR4694, FANCF, SLC17A6, ANO5, THOC3, GRHL2, NUCB2, OR56A1, TEC, HBEGF, HBG2, DENND5A, MIR3200, OR51I2, LOC644656,
ZNF143, NAALADL2, CHEK2, TUG1, IGSF22, SAAL1, OR51E2, OR51D1, OR51E1, RANGAP1, OR7E12P, ZNF195, WEE1, OR5P2, HBG1, TRIM21, C11orf40, MIR4299, CALCB, OR52L1, OR56A4, COPB1, PSMA1, GAS2, MORC2-AS1,
MORC2, TMEM41B, OR51B5, TTC28, INSC, HTATIP2, APOL2, SLC6A5, ART5, CHRNA10, ART1, SNORD83B, SNORD83A, RPL3, SNORD43, SNORD139, CFHR4, GALNT18, APOBEC3B, LOC440028, OR52E6, OR52N2, SBF2-AS1, CALCA, CYP2R1,
PDE3B, NUP98, OR56A3, OR56A5, PGAP2, RHOG, MIR4687, CFHR1, APOL1, CPNE4, MIR548J, SOX6, PTH, GNAQ, OR52B4, ATF4, RPS19BP1, CACNA1I, PRMT3, TSSC2, MIEF1, CRYBA4, OGN, SWAP70, ZC3H7B,
CRYBB3, BIRC6, KIAA1671, PTK2, APOBEC3C, APOBEC3D, TEF, APOBEC3A, RRAS2, APOBEC3H, APOBEC3G, APOBEC3F, TRPC2, STIM1, RRM1, TENM1, LOC100506082, BTBD10, BMAL1, CBX6, DNAL4, NPTXR, FAM227A, CBY1, JOSD1,
SUN2, TOMM22, GTPBP1, SPON1, POM121L1P, GGTLC2, FAR1, SNRPD3, LRRC75B, CRYBB1, CDH2, GGT1, CCKBR, DKK3, KDELR3, KCNJ4, DMC1, PTCHD1-AS, DDX17, SBF2, LOC648691, GUCD1, UBTF, SLC4A1, ATXN7L3,
TMUB2, HROB, ASB16-AS1, ASB16, USP47, APOBEC3A_B, MICAL2, PARVA, SLC25A39, CD300LG, FAM215A, ITGA2B, G6PC3, TMEM101, NAGS, GRN, FAM171A2, LSM12, TMSB15B, OR52E8, TMEM121B, ADAMTS7P1, GOLGA6L10, NAV2, HDHD5,
HDHD5-AS1, ADA2, CECR3, PNPLA6, UPB1, IL17RA, NELL1, ADORA2A, ADORA2A-AS1, GPATCH8, PPY, MIR2117, RUNDC3A, PYY, OR52E4, HDAC5, GGT5, POM121L9P, SUSD2, LINC00958, RASSF10, GAB4, HEXIM1, HEXIM2, GJC1,
HIGD1B, CABIN1, FZD2, ARL4D, TEAD1, MPP2, CECR7, HSFY1P1, ARHGAP27, ACBD4, DBF4B, FMNL1, DNAAF19, GFAP, C1QL1, LINC02210, KIF18B, EFTUD2, SPPL2C, CENPP, ADAM11, MPP3, TOP1P2, ARF2P, PIWIL3,
LOC644172, MEOX1, ETV4, SOST, DUSP3, DHX8, DCAKD, CFAP97D1, DLG2, LRRC37A4P, MAPT-IT1, MAPT-AS1, CCDC43, SPECC1L, MAP3K14, SPATA32, MAP3K14-AS1, NMT1, MEIOC, SMCO2, C22orf31, STH, DDTL, DDT, XKR3,
CRHR1, PLEKHM1, MTVR2, DGKE, MIR3614, IGLL5, TRIM25, GSTT2B, PEX26, RPRML, MIR5089, WNT3, WNT9B, GOSR2, PYDC2, GMNC, COIL, C17orf67, UTS2B, OSTN, LINC00910, MRPS23, CCDC50, TUBA8, AKAP13,
CUEDC1, MYL4, TRA2B, ANKFN1, DGKG, NOG, MRPL45P2, IGF2BP2-AS1, SRSF1, VEZF1, TMEM207, CLDN16, CLDN1, AKAP1, POM121L8P, ADIPOQ-AS1, SNAR-I, LOC253573, RNF126P1, SCPEP1, NMRAL2P, ETV5, LPO, MPO, OR4D1,
MKS1, OR4D2, EPX, MSX2P1, DYNLL2, MIR4736, TSPOAP1, MIR142, SUPT4H1, IGF2BP2, MAP3K13, SEPTIN5, GP1BB, SEPT5-GP1BB, LOC400927, RTL10, DNAJB11, FETUB, AHSG, PLCD3, PLAC8, COPS4, RTP4, ADIPOQ, RTP1,
KNG1, SNORD2, EFCAB13, DLG1-AS1, MIR4797, HTR1F, CDC27, ITGB3, RPL39L, SENP2, MASP1, HPSE, COQ2, GPAT3, ASAP1-IT1, IL1RAP, TSPOAP1-AS1, TMEM41A, LIPH, ST6GAL1, EHHADH-AS1, EHHADH, MAPT, TBX1, GNB1L,
LRRC37A3, P3H2, MIR4761, SST, ARVCF, RTP2, PCTP, MMD, MELTF-AS1, TOM1L1, COX11, MIR1248, SNORA63, SNORA81, SNORA4, SENP5, VPREB1, CRYGS, TBCCD1, CEP19, THAP9-AS1, PIGX, PAK2, XXYLT1, SEC31A,
LIN54, TXNRD2, PCYT1A, LINC00885, TM4SF19, TM4SF19-DYNLT2B, DYNLT2B, SCD5, MIR575, SLC51A, LINC00575, BDH1, ZDHHC19, HLF, TBKBP1, HELQ, MRPS18C, ABRAXAS1, ASAP1-IT2, MIR5194, HSF5, RNF43, SEPTIN4, MTMR4, TMEM100,
THAP9, LSG1, FAM43A, FYTTD1, BCL6, LOC100131635, HNRNPDL, ENOPH1, HNRNPD, UBXN7, RNF168, SMCO1, STXBP4, MELTF, WDR53, ZNF654, C3orf38, TMEM150C, TBX21, MAGEF1, EPHB3, EIF4A2, RFC4, VPS8, NRROS,
NCBP2AS2, NCBP2, PIGZ, ASAP1, MIR944, NPEPPS, KPNB1, C3orf70, LRCH3, NME2, NME1, NME1-NME2, NKX6-1, KIF2B, C4orf36, ATP13A3-DT, ATP13A3, GP5, LINC00887, CPN2, LRRC15, LOC100507391, MIR922, HES1, LPP-AS2,
FLJ42393, PRR29, POU1F1, CHMP2B, MIR4795, LOC100506746, COMT, LINC02089, CDS1, ADPRS, COL8A2, TEKT2, TEX14, MGC2889, RAD51C, ATP13A5, PLAAT1, CDC42EP4, CGGBP1, MIR4451, MTNAP1, CPSF4L, AGO3, ICAM2, RUBCN,
RPL35A, LOC647323, DPPA2P3, ERN1, SNORD66, GH2, THPO, CHRD, FAM131A, CLCN2, POLR2H, TCAM1P, CSH2, MAP2K6, GH1, STRADA, LOC729683, LIMD2, CD79B, CSH1, ACAP2, TPRG1-AS2, SCN4A, SP6, LRRC46,
SCRN2, OSBPL7, MRPL10, ADCY8, TPRG1, CYRIB, COG1, TMEM44-AS1, SSTR2, TMEM44, APOH, WDFY3-AS2, PTPN13, VCF1, AMZ2P1, GNA13, SMG8, DGCR11, HRG, MAP7D1, TRAPPC3, LMLN, EIF4G1, PSMD2, CSHL1,
CCDC47, PSMC5, FTSJ3, DDX42, SMARCD2, MGC16275, RPL38, PLEKHM1P1

Low copy number (270):
LOC100506136, CCDC170, NEUROD4, ZNF74, SERHL2, RRP7BP, TECR, CLEC18B, REXO6P, LINC00486, LINC00659, LRFN2, ADAMTS9, MZF1, POLR2J3, UPK3BL1, POLR2J2, PRLR, RASA4, SPDYE2B, SPDYE2, NALCN-AS1, LOC100131691, GDNF, NUP155,
MIR3650, LIFR, RANBP3L, EGFLAM-AS4, LMBRD2, SKP2, MIR580, TTC33, PTGER4, LOC100506548, RPL37, SNORD72, LOC153684, ANXA2R, LOC100132356, PAIP1, HMGCS1, CCL28, TMEM267, NIM1K, C5orf34, RAD1, BRIX1, DNAJC21, CAPSL,
IL7R, TBXAS1, PTPRG, CENPBD2P, SNORD123, SNHG18, TAS2R1, MROH2B, LOC646719, RICTOR, OSMR, MRPS30, NADK2, LOC648987, LINC00578, EYS, SELENOP, NNT, TTC23L, AGXT2, CCT5, MARCHF6, CMBL, ANKRD33B, FASTKD3,
MTRR, SLC1A3, CPLANE1, NALCN, AMACR, C1QTNF3, RXFP3, PRKAA1, RIMOC1, FBXO4, LINC01018, UBE2QL1, MED10, ZBTB35, CCDC152, SLC6A18, SLC6A19, UGT3A2, BASP1-AS1, DAB2, GHR, ROPN1L, CLPTM1L, MIR4457, CFAP90,
OXCT1, TARS1, MIR4279, C5orf22, MTMR12, GOLPH3, WDR70, EGFLAM, NIPBL, SLC6A3, SRD5A1, TENT4A, LINC02145, CARD6, BASP1, ATPSCKMT, DAP, MIR4458, MIR4636, UGT3A1, ZNF622, MIR4278, FYB1, LOC340113, SUB1,
MIR4635, IRX1, SDHAP3, SLC12A7, NSUN2, LINC01020, LOC401177, FGF10, DROSHA, SPEF2, NPR3, ZFR, NKD2, LOC100506688, RYR3, PLCXD3, LINC01019, OTULINL, LOC100130744, SGCZ, MRPL36, IRX2-DT, LOC442132, POTEG, C9,
MIR4637, ANKH, GUSBP4, MIR4277, NDUFS6, LOC728613, HCN1, LPCAT1, PRDM9, ICE1, MIR4458HG, IRX2, ZNF608, TERT, SCGB2A2, PURPL, C6, OTULIN, C1QTNF3-AMACR, EXOC3-AS1, SLC9A3-OT1, MIR4456, EXOC3, SLC9A3, IRX4,
CNTN4, PMCHL1, CDH9, TPPP, SCN2B, LINC00299, LINC01088, PDCD6, AHRR, LOC340107, CDH6, DNAH5, LSP1P3, LRRC14B, SLC45A2, LARGE-AS1, ADAMTS16, DAOA-AS1, PLEKHG4B, CCDC144BP, FAM106A, LARGE1, LOC285692, PDZD2, FAT2,
C7, CARD10, MFNG, SDHA, CCDC127, CEP72, POTEF, LOC729506, ZNRF3-AS1, ADCY2, MYO10, ADAMTS12, GUSBP1, BRD9, CDH18, SEMA5A, MSRA, ELFN2, NEGR1-IT1, ACACA, USP32P2, SEC24D, CDH10, LGSN, ASAH2,
MIAT, CD99P1, CD99, LINC00102, SLC25A51P1, CDH12, MN1, C22orf46P, SNU13, DHRSX, ZBED1, ZNRF3, TOB2, PHF5A, LHFPL7, PTP4A1, CSDC2, PMM1, POLR3H, RAC2, XRCC6, DESI1, ACO2, SSTR3, LGALS9C,
AKAP17A, ASMT, MIR3199-2, MIR3199-1, PITPNB, CSF2RA, CRLF2, IL3RA, SLC25A6, MIR3690, ASMTL-AS1, P2RY8, ASMTL, IL2RB, RB1, TTC28-AS1, FAM9A, ENTHD1, ARSH, LOC100128531
